# Decreased Lactate Dehydrogenase Level MP:0005571

Organism: Mus musculus
Source: Enrichr library MGI Mammalian Phenotype Level 4 2024
Set type: genes associated with a phenotype
Resource: http://www.informatics.jax.org/

Genes (18):
- Agpat3 (1-acylglycerol-3-phosphate O-acyltransferase 3)
- Amfr (autocrine motility factor receptor)
- Bbc3 (BCL2 binding component 3)
- Cpb2 (carboxypeptidase B2)
- Cog2 (component of oligomeric golgi complex 2)
- Cth (cystathionine gamma lyase)
- Eif4e3 (eukaryotic translation initiation factor 4E member 3)
- Fam234b (family with sequence similarity 234, member B)
- Fto (FTO alpha-ketoglutarate dependent dioxygenase)
- Ift20 (intraflagellar transport 20)
- Ldha (lactate dehydrogenase A)
- Ndufs3 (NADH:ubiquinone oxidoreductase core subunit S3)
- Nf1 (neurofibromin 1)
- Nlrc4 (NLR family, CARD domain containing 4)
- Nlrp3 (NLR family, pyrin domain containing 3)
- Ptgs2 (prostaglandin-endoperoxide synthase 2)
- Slc35f1 (solute carrier family 35, member F1)
- Sptbn1 (spectrin beta, non-erythrocytic 1)
